GAD Gene-Disease Associations
Organism: Homo sapiens
Source: Harmonizome
Gene-disease associations curated from genetic association studies

## hemochromatosis; hepatitis c, chronic; iron overload; liver diseases
disease cluster belonging to disease group hematological (Genetic Association Database)
Genes: HFE

## pregnancy complications, infectious; ureaplasma infections
disease cluster belonging to disease group reproduction (Genetic Association Database)
Genes: IL1RN

## diabetes, type 1; renal transplant outcome
disease cluster belonging to disease group immune (Genetic Association Database)
Genes: CCR2, CCR5

## renal allograft function
disease cluster belonging to disease group unknown (Genetic Association Database)
Genes: CYP11B2

## diabetes mellitus, type 2; psoriasis
disease cluster belonging to disease group metabolic (Genetic Association Database)
Genes: MTHFR

## breast neoplasms; colorectal neoplasms;
disease cluster belonging to disease group cancer (Genetic Association Database)
Genes: CES2

## insulin resistance and intra-abdominal fat thickness
disease cluster belonging to disease group metabolic (Genetic Association Database)
Genes: FABP2

## leucocytosis; leukocytosis; thrombocythemia, hemorrhagic; thrombosis
disease cluster belonging to disease group unknown (Genetic Association Database)
Genes: JAK2

## bacteremia; pneumococcal infections
disease cluster belonging to disease group infection (Genetic Association Database)
Genes: MBL2

## congenital megacolon; hirschsprung disease; urea cycle disorders, inborn
disease cluster belonging to disease group developmental (Genetic Association Database)
Genes: ELP1, RET, SVEP1

## bone diseases; multiple myeloma
disease cluster belonging to disease group cancer (Genetic Association Database)
Genes: EPHX1, GSK3B, IGF1R, IL4

## hyperandrogenism; insulin resistance; obesity; polycystic ovarian syndrome; polycystic ovary syndrome; thinness
disease cluster belonging to disease group metabolic (Genetic Association Database)
Genes: IL18

## chronic periodontitis; periodontitis
disease cluster belonging to disease group immune (Genetic Association Database)
Genes: IL1A, IL1B, IL6, TNF

## lysosomal storage disorders
disease cluster belonging to disease group metabolic (Genetic Association Database)
Genes: LAMP1

## language development disorders; mental retardation
disease cluster belonging to disease group unknown (Genetic Association Database)
Genes: NRXN1

## coronary artery disease; coronary restenosis;
disease cluster belonging to disease group cardiovascular (Genetic Association Database)
Genes: CCR5, CDKN1B

## thromboangiitis obliterans; thrombophilia
disease cluster belonging to disease group unknown (Genetic Association Database)
Genes: F2, F5

## pregnancy loss, second trimester
disease cluster belonging to disease group reproduction (Genetic Association Database)
Genes: MTHFD1, TCN2

## ahg deficiency disease; carcinoma, hepatocellular; hemophilia a; hemophilia b; hepatitis c; lcc - liver cell carcinoma; liver neoplasms
disease cluster belonging to disease group cancer (Genetic Association Database)
Genes: HLA-DRB1

## nephritis, lupus; glomerular microthrombus
disease cluster belonging to disease group immune (Genetic Association Database)
Genes: FGB, SERPINE1

## exhaled nitric oxide levels
disease cluster belonging to disease group other (Genetic Association Database)
Genes: NOS3

## cardiac repolarization.
disease cluster belonging to disease group cardiovascular (Genetic Association Database)
Genes: KCNH2

## alzheimer's disease (late onset)
disease cluster belonging to disease group neurological (Genetic Association Database)
Genes: APOE, GAB2

## carcinoma, squamous cell; neoplasm invasiveness; neoplasm recurrence, local; tongue neoplasms
disease cluster belonging to disease group cancer (Genetic Association Database)
Genes: CXCL8, MMP1

## granuloma; mixed connective tissue disease; sarcoidosis
disease cluster belonging to disease group immune (Genetic Association Database)
Genes: HLA-DRB1

## fatty liver; liver cirrhosis
disease cluster belonging to disease group metabolic (Genetic Association Database)
Genes: AGTR1, HFE

## adenocarcinoma; carcinoma, squamous cell; esophageal neoplasms; stomach neoplasms
disease cluster belonging to disease group cancer (Genetic Association Database)
Genes: PTEN, TP53, TP53BP1, XRCC2, XRCC3

## alpha-amylase
disease cluster belonging to disease group unknown (Genetic Association Database)
Genes: ABO, GYPA

## glucosephosphate dehydrogenase deficiency; malaria, falciparum
disease cluster belonging to disease group metabolic (Genetic Association Database)
Genes: G6PD

## motor neuron disease; paraparesis, spastic
disease cluster belonging to disease group neurological (Genetic Association Database)
Genes: SPG7

